# PC(22:5(4Z,7Z,10Z,13Z,16Z)/22:5(7Z,10Z,13Z,16Z,19Z))

Organism: Homo sapiens
Source: Harmonizome dataset HMDB Metabolites of Enzymes
Set type: metabolite
Association: protein-metabolite associations by manual literature curation
Measurement: association by literature curation

Genes (77):
- ABCB4 (ATP binding cassette subfamily B member 4)
- APOA5 (apolipoprotein A5)
- ARFGAP1 (ARF GTPase activating protein 1)
- ATP10A (ATPase phospholipid transporting 10A (putative))
- ATP10B (ATPase phospholipid transporting 10B (putative))
- ATP10D (ATPase phospholipid transporting 10D (putative))
- ATP11A (ATPase phospholipid transporting 11A)
- ATP11B (ATPase phospholipid transporting 11B (putative))
- ATP11C (ATPase phospholipid transporting 11C (ATP11C blood group))
- ATP8A1 (ATPase phospholipid transporting 8A1)
- ATP8A2 (ATPase phospholipid transporting 8A2)
- ATP8B1 (ATPase phospholipid transporting 8B1)
- ATP8B2 (ATPase phospholipid transporting 8B2)
- ATP8B3 (ATPase phospholipid transporting 8B3)
- ATP8B4 (ATPase phospholipid transporting 8B4 (putative))
- ATP9A (ATPase phospholipid transporting 9A)
- BDH1 (3-hydroxybutyrate dehydrogenase 1)
- CEPT1 (choline/ethanolamine phosphotransferase 1)
- CHKA (choline kinase alpha)
- CHPT1 (choline phosphotransferase 1)
- CLC (Charcot-Leyden crystal galectin)
- LCAT (lecithin-cholesterol acyltransferase)
- LPCAT1 (lysophosphatidylcholine acyltransferase 1)
- LPCAT2 (lysophosphatidylcholine acyltransferase 2)
- LPCAT3 (lysophosphatidylcholine acyltransferase 3)
- LRAT (lecithin retinol acyltransferase)
- LYPLA1 (lysophospholipase 1)
- LYPLA2 (lysophospholipase 2)
- MOGAT2 (monoacylglycerol O-acyltransferase 2)
- PCTP (phosphatidylcholine transfer protein)
- PCYT1A (phosphate cytidylyltransferase 1A, choline)
- PCYT1B (phosphate cytidylyltransferase 1B, choline)
- PEBP1 (phosphatidylethanolamine binding protein 1)
- PEBP4 (phosphatidylethanolamine binding protein 4)
- PEMT (phosphatidylethanolamine N-methyltransferase)
- PITPNA (phosphatidylinositol transfer protein alpha)
- PITPNB (phosphatidylinositol transfer protein beta)
- PITPNM1 (phosphatidylinositol transfer protein membrane associated 1)
- PITPNM2 (phosphatidylinositol transfer protein membrane associated 2)
- PITPNM3 (PITPNM family member 3)
- PLA2G10 (phospholipase A2 group X)
- PLA2G12A (phospholipase A2 group XIIA)
- PLA2G12B (phospholipase A2 group XIIB)
- PLA2G15 (phospholipase A2 group XV)
- PLA2G1B (phospholipase A2 group IB)
- PLA2G2A (phospholipase A2 group IIA)
- PLA2G2C (phospholipase A2 group IIC)
- PLA2G2D (phospholipase A2 group IID)
- PLA2G2E (phospholipase A2 group IIE)
- PLA2G2F (phospholipase A2 group IIF)
- PLA2G3 (phospholipase A2 group III)
- PLA2G4A (phospholipase A2 group IVA)
- PLA2G4B (phospholipase A2 group IVB)
- PLA2G4C (phospholipase A2 group IVC)
- PLA2G4D (phospholipase A2 group IVD)
- PLA2G4E (phospholipase A2 group IVE)
- PLA2G4F (phospholipase A2 group IVF)
- PLA2G5 (phospholipase A2 group V)
- PLA2G6 (phospholipase A2 group VI)
- PLB1 (phospholipase B1)
- PLCD3 (phospholipase C delta 3)
- PLD1 (phospholipase D1)
- PLD2 (phospholipase D2)
- PLD3 (phospholipase D family member 3)
- PLD4 (phospholipase D family member 4)
- PLD6 (phospholipase D family member 6)
- PLSCR1 (phospholipid scramblase 1)
- PLSCR2 (phospholipid scramblase 2)
- PLSCR3 (phospholipid scramblase 3)
- PLSCR4 (phospholipid scramblase 4)
- PLSCR5 (phospholipid scramblase family member 5)
- PLTP (phospholipid transfer protein)
- PNPLA6 (patatin like domain 6, lysophospholipase)
- PTDSS1 (phosphatidylserine synthase 1)
- SCGB1A1 (secretoglobin family 1A member 1)
- SGMS1 (sphingomyelin synthase 1)
- SGMS2 (sphingomyelin synthase 2)

Link: http://www.hmdb.ca/metabolites/HMDB08681
